Organism: Rattus norvegicus
Source: Rat Genome Database disease ontology annotations
Evidence codes: ISS sequence or structural similarity

Genes annotated directly (1):
- Copg1 (coat protein complex I subunit gamma 1): ISS from MouseDO

Disease: polyclonal hypergammaglobulinemia
Identifier: DOID:2344
Parent terms: is a plasma protein metabolism disease
